Organism: Drosophila melanogaster
Source: FlyBase phenotype annotations (phenotypic class, or the anatomical structure affected)

Genes whose perturbation gives this phenotype (1):
- tkv (thickveins): tkv<8> PMID:7720555

Phenotype: visceral mesoderm
